Disease: Acromesomelic dysplasia, Grebe type
Species: Homo sapiens
Database: Orphanet rare diseases and associated genes
Description: A rare autosomal recessive acromesomelic dysplasia characterized by severe dwarfism at birth, abnormalities confined to limbs, severe shortening and deformity of long bones, fusion or absence of carpal and tarsal bones, ball shaped fingers and, occasionally, polydactyly and absent joints. As seen in acromesomelic dysplasia, Hunter-Thomson type and acromesomelic dysplasia, Maroteaux Type, facial features and intelligence are normal.
Identifier: ORPHA:2098
Parent terms: is a Acromesomelic dysplasia

Associated genes (2):
- BMPR1B (bone morphogenetic protein receptor type 1B): disease-causing germline mutation(s) (loss of function), PMID:24129431
- GDF5 (growth differentiation factor 5): disease-causing germline mutation(s) (loss of function)
